Organism: Homo sapiens
Source: MSigDB 2026.2.Hs, Human Phenotype Ontology

Members (8):
MBTPS2, ATXN1, ATXN7, TTC19, COQ2, IARS2, ERCC6, ATXN2

Set: HP_OLIVOPONTOCEREBELLAR_ATROPHY
Olivopontocerebellar atrophy. Neuronal degeneration in the cerebellum, pontine nuclei, and inferior olivary nucleus. [https://orcid.org/0000-0002-0736-9199]
Exact source: HP:0002542
